Gene set: Sacrococcygeal Teratoma
Species: Homo sapiens
Database: Enrichr library Rare Diseases AutoRIF ARCHS4 Predictions
Set type: genes associated with a disease
Resource: https://amp.pharm.mssm.edu/geneshot/

Genes (200):
BCAR1 ZBTB12 LONP1 RRP9 RANGAP1 SYMPK USP5 EEF2 GANAB PPRC1 LMNB2 HDGF CPSF1 TTLL12 TCF3 U2AF2 TOMM40 NOC2L NACC1 DAZAP1 IRAK1 KIAA2013 FUS TBCD ATXN2L
TMEM250 KHSRP MEN1 CLUH GATAD2A RCC2 BTBD2 TRRAP PCNX3 EPHB4 SEPHS1 SEPTIN9 SNRPB KIFC1 REXO1 CAD PHRF1 MCM7 TRIM28 CNOT3 CNOT1 AKT1S1 TEAD4 NCAPD2 SRCAP
CTB-50L17.10 IRF2BP1 SMARCD1 SCAF1 ZNF598 SZRD1 TRAF7 MCM5 KDM5C SMG5 SPINDOC AP3D1 WDR5 LSR UBTF SETD1A PRRC2A SLC1A5 NUP205 SURF4 NECTIN2 AHCY CLPTM1 SHMT2 NCOR2
CHERP YARS1 ZC3H7B LMNB1 PLK1 MCM4 DDX11 SCRIB PFAS MOGS PKMYT1 PYCR1 HYOU1 CHAF1A DDX54 SRRT PPM1G SNRPA MLEC FSCN1 TKT REPIN1 NCLN KDELR1 SND1
HNRNPAB ISOC2 NPM3 CAPN15 MYBL2 E2F1 POLD1 NDOR1 CHTF18 LIG1 MCM2 FBXL19 NT5DC2 BAG6 RAVER1 XAB2 AARS1 PRPF8 SREBF2 SRF EIF5A DHX37 SF3A2 SLC39A14 CDCA5
DCAF15 TAF15 MAZ CARM1 NELFB ZNF787 NCAPG2 ALYREF GCN1 SLC25A10 INCENP H2AX TAF6 BSG POM121 PTBP1 MTA1 LRRC59 LARP1 PRMT1 PARP1 PES1 HNRNPL ACIN1 SSRP1
VARS1 ILF3 SENP3 EIF3C THOP1 ADRM1 ERF HNRNPM PSMD3 DOT1L SLC4A2 CCAR2 PRR12 PRKCSH PGAM1 CBS HNRNPUL1 MYBBP1A ATAD3A PDIA4 EIF4G1 POLRMT KLF16 PLCB3 ABL1
PPP5C PRPF19 MBD3 GPS1 MCM3 HASPIN INTS1 EIF3B CDT1 PTPA STRN4 PPP6R1 SART1 UBE2S ZNF865 SLC7A1 HIRA HCFC1 PHGDH FOXM1 ATN1 SMPD4 UPF1 PRCC HMGA1
